Set: cortico-medial group, right
Species: Homo sapiens
Database: Harmonizome dataset Allen Brain Atlas Adult Human Brain Tissue Gene Expression Profiles
Set type: tissue
Association: gene-tissue associations by differential expression of gene across tissues
Measurement: gene expression by microarray

High expression (1583):
CHRNG, OR4X2, TSGA10IP, PCDH11Y, CDSN, SLC6A18, CDH16, NDOR1, TMEM52, TNP2, SLC43A1, SOWAHD, NMBR, MXD3, OR52R1, SUOX, TMEM134, GP1BA, FOLR2, CHST2, POR, MOS, EPHA10, LEFTY1, PP14571,
CRB3, MYEOV, KRTAP4-3, SLC35G4, PHPT1, RPP38, ANHX, HPR, BOLA1, CYP2B6, TEDAR, ALPG, ACCSL, TBXT, BRD3OS, TRIM64EP, SEMA4B, LGALS7B, KRTAP6-1, CD1B, S1PR2, OR4C15, CCL24, INHBE, NR2F2,
OR2AG2, ERICH6, AVPR1A, SRSF2, CLDN15, KCNK7, GFI1B, PHF13, BEST4, LOC100128164, GPR142, ZNF362, ADM5, LOC729458, TRPV6, ZNF449, PPP1R3G, OR2C1, CGB2, OR1E2, OR4X1, ANKRD22, LOC284600, SHPK, DHDH,
TRIM10, NME4, RAB3IL1, ANO2, RPL3L, SERINC4, PCDH11X, SOBP, RPL29P2, OR5H1, DPM2, LRRC30, CDC45, MAS1L, DCST2, PTGIR, KRTAP12-3, RTBDN, KRTAP5-7, VPREB1, MSLNL, AARD, BIN1, NPAP1, NPFFR1,
TPT1P13, LYZL1, CLRN2, LINC01114, C4BPA, B3GNT4, SCN5A, DEPDC1B, HAND1, LINC00479, KRT32, CD300A, MT1A, ENTPD2, GIP, OR10H1, OR8G2P, WFDC10A, GTPBP3, DUOXA2, RTP5, MIEF2, RASGRP4, KRT38, PTGER2,
PRSS42P, FFAR1, GPR15LG, GLRA3, HMX3, SMIM22, PDE4C, CFAP58, ZDHHC19, ELOF1, ASB4, KRTAP10-8, LOC644794, TMEM239, ULBP1, PLAC4, OPRD1, NKAIN3, IGFN1, KRTAP4-12, OR10C1, PRDM13, LCE6A, DRD4, OR5T3,
OR2A2, NMRAL1, S100A14, MAP1S, ZNF99, DCT, WFDC12, MBOAT7, HMGB1P16, ALOX12B, HS3ST3A1, KRTAP22-1, TMEM105, PF4V1, ZNF341, EEF1A1P32, LTA, HLA-F-AS1, TSPY1, ARSI, SMR3A, LHFPL7, ACP3, SLC5A2, LTBP2,
CCDC74B, TIGD1, CDC42EP2, PTGES2-DT, AVPR2, MUC4, ERAS, NUDT10, UMPS, ADAMTSL4, RRM2, TPT1P8, LINC02694, OR8J1, FCN3, CRYGA, OCM2, KRTAP10-6, IFT22, EFNA2, CREB3L1, FBXL19, GP9, ZNF205, SOX3,
C1orf94, ZNF775, COL6A3, FBXL9P, SDCBP2, SLC39A5, POLR2F, OR4D10, HCFC1, DMWD, TCF23, CT55, SMCR5, LYZL6, CCDC74A, WDR97, LGALS7, OR2Z1, DNAJB7, PATE3, INSL4, TMEM151B, FGD1, G6PC1, KISS1R,
C11orf42, TBATA, SBF1P1, INHBC, DERL3, LTC4S, MBD3L3, LPAR5, NYX, PROP1, MED29, MIR9-2HG, KRTAP12-1, EPHX3, SLC5A12, IGSF23, OTOP2, MMP28, CACNG5, PTCRA, DPT, GNRH2, CNFN, KRTAP9-8, PHGR1,
GAST, NXF3, SHANK2-AS3, FSTL3, KRTAP2-3, LRRC56, H3C12, HOXA11, XCR1, SLC44A2, ADGRG5, RPL36, B3GNT6, SLC23A3, CACNA1H, ASCL5, TOP1MT, VGF, SST, PRR23B, PSORS1C2, KIR2DL4, CMBL, LOXHD1, TRPM5,
ALDH9A1, ASB16-AS1, TMEM82, ZFR2, HOXD11, ZACN, MLNR, SPEM1, LCE3A, KRTAP2-4, GPBAR1, KLHL26, EVPLL, PGK2, JADE3, SLC25A45, GML, OR2A1, ZBTB12, FCER2, ZNF648, IL17A, PTPRZ1, LOC644762, KRTAP4-1,
DHRS3, MYCN, UPK3A, ARPC3P3, RAC2, FBXL21P, OXER1, RBM45, CLCN1, TGIF2LY, FLJ43681, SMCO3, ADIRF, TTTY13, ARIH2OS, SCN4A, MNX1, LOC100132977, TP53I13, CRYBB3, CABP2, ADORA3, PLPP3, CRELD2, CEACAM19,
RPS23, SLC25A53, NSA2, TCL6, EFCAB12, FAM90A27P, LOC440570, PYCR1, WAS, TMEM215, OR1E1, ZBTB7C-AS2, KLK14, GATA6, OR6X1, FCER1G, LOC392352, ZFPM1, KRTAP9-4, SPDYE2, HMGA2, FCRL5, CKM, LOC100131785, HNF1A-AS1,
LCE1A, UTS2B, ATP13A5, ATP2B4, R3HDML, ACKR4, LOC286359, WBP11P1, GGCT, SLC2A4RG, MYL5, KRT81, CAPNS2, DEFB115, PROKR2, KDELR3, NLRC5, OR2M3, HNF1B, HCRTR1, LOC401242, CORT, NOL4, IFI35, IL18BP,
FOXR1, NDUFS5P2, SSTR5, FOXD3, GPR25, PRSS58, FGF3, PRR34, KLRC2, RPRM, SLC6A3, RAMP1, OR2AT4, GPR176, KCNJ5, IL33, VSIG4, SCARF2, CDH4, SIGLEC6, UCN3, GJD2, LOC100130856, PCGF2, LRG1,
DKK4, RPL32, CXCL2, ESRP2, RORC, GPR152, KRTAP10-11, ADAM29, KRTAP1-3, AQP2, DHH, SRI, NUTM2F, KRTAP9-2, KLK2, FLJ36848, OR10H2, COLCA1, LINC02913, GSX1, TTC36, CEACAM16, KLHL33, LHB, AURKB,
ZNF431, SHISA7, CLDN7, SLFN12, TREML1, SLURP1, ZNF837, TMEM72, MAFG-AS1, NEUROG1, C6orf118, LINC02076, TTLL3, TEX264, NCF4, HPGD, GRP, SETP10, IER3, ADGRA3, EXOC3L2, P2RX2, HTR3A, OR5F1, CCL21,
OR10A2, NKX2-5, BTBD18, OR5C1, DEFB118, FMO2, ALG1L1P, LCE3E, DND1, WFDC8, RIPK4, FAM138F, KRT13, PGPEP1L, SET, SLC2A9, FIBIN, KRTAP5-10, CCL22, ADGRD2, PLEKHF2, VAV1, HMX2, LINC00475, DEFB4A,
NXPH2, CR1, ACTL7A, ANKRD2, TUT1, SLAMF9, NATD1, SPRR2E, CHRNA1, KCTD4, GPX4, CABP5, DCSTAMP, ADARB2-AS1, NECAB1, BPIFB2, AJAP1, TCP1P3, KRTAP17-1, MYH14, MBNL3, LALBA, PLTP, ATP5PDP3, TEKT5,
DSP, RAET1K, MIB2, CCIN, RRP9, LOC401176, ABCA4, C9orf163, HAP1, LINC00957, P2RY12, FLJ38379, AQP4, APOA4, LOC729173, SLAMF8, AKAP14, GPHA2, ZNF177, CNGB1, HSBP1, LOC79160, ATP5PB, TARM1, CYP4F2,
ATXN1L, SPACA1, PAX7, PCSK4, FBXL19-AS1, KCNG2, CLPS, CSF3R, HCST, TSHB, TBKBP1, WDR93, LYPD2, BEX1, GNAZ, GAS8-AS1, LORICRIN, OR8U9, HLA-K, NKX1-2, LOC100418883, TRHR, SLC22A1, CD19, SLC14A2,
FOXM1, IFNL3, NEU3, LARP1BP1, PCNX3, FUT5, MRGPRG-AS1, PLA2G4E, CRACR2B, CAPG, MAP3K19, TMEM252, ZNHIT2, HAAO, SLC7A11, ASB16, LOC284912, LINC00608, TMEM191B, ISYNA1, KRTAP23-1, CACNA1B, KRT9, EOLA1-DT, CIMIP6,
ROPN1, PLPPR2, TRIP13, LOC100289060, SSTR3, KRTAP4-5, ATP8B3, ADGRL3, TSPAN10, TEX44, FOXJ3, CXCL5, INO80B, FBRSL1, LOC100131482, UFSP1, WDR3, NLRP6, TIPE2, KMT2D, ENHO, ABCC6, RPS10P7, LCE2D, TOX3,
HLA-DRB5, URAD, GLMP, CFAP65, ADD3, DEFB123, SDK2, CDCA7, ACAA2, SPATA31J1, ADRA2C, HLA-DOA, FGFBP1, RPLP0P2, DEFB124, CFD, ETNPPL, MRGPRD, H6PD, ARX, LY6G5C, LOC392145, EFNB3, GAB4, LSM3,
PRKACG, LYVE1, CDPF1, WT1-AS, RELA, CALCR, ARPC3, ZNF580, COX8C, RNF44, MOCOS, AOC3, ANKHD1-EIF4EBP3, ALOX15B, CCT8L2, ZDHHC1, LINC00847, SOHLH2, PHGDH, NXNL1, FOXC2, LOC100288788, KIRREL3-AS3, ZNF569, C11ORF48,
ALG1, OR10G8, ASB9, OR4K2, OR3A3, TMEM80, PDGFC, LOC643085, WBP1, TMEM175, NPR1, KLRC1, SNAI3, ST8SIA2, ISX, MGC34800, DLX2, RGS10, PKIA, TAS2R9, TMEFF2, KAAG1, RADX, B4GALT2, IVL,
TYROBP, GGTLC2, RPL26L1, OR10H5, DEFB132, FLT4, CBLC, PPBP, UCN2, ALDH6A1, RPL34-DT, CASTOR1, KRTAP5-6, OSTCP1, AMN, ODAD1, TEAD3, USH1G, REEP6, LPAR4, PLIN5, GDF5, KIF12, HNRNPCL1, MYO15B,
ADGRG1, OPRK1, CNN3, ACOT12, CCT6A2P, SSTR4, ITGAM, CITED1, PRAF2, PRR15L, HOXC5, TLR5, IGF2-AS, PARP10, ZNF74, SLC6A16, OR4K1, NKX2-3, LINC00923, OR13H1, CD3E, RPLP0, LTBP4, SEMG2, CPA4,
DZIP1, RSPH6A, TMEM217, MAGEB16, ITIH1, SBK2, LOC339059, NACA4P, PHYHD1, GKN1, AANAT, LINC00852, GPR156, ISM2, PRLHR, BEST2, PNOC, NADK2, DCLK3, NOP56P2, FCGR1A, GGNBP1, POLM, IHH, TTC24,
GPR150, MYOG, TFF2, ACER1, LOC100289290, SFRP2, CRHR2, LDHAL6A, KRTAP10-12, DKFZP434F142, FBRS, ZNF668, LOC643438, LINC02897, CR2, OR52N2, PGAP3, IGSF10, CARTPT, DLK2, PAGE1, SLC37A4, TSEN34, HLA-DRA, SOX2,
DDAH1, TNFSF13, MESP1, FBXL14, CSMD3, WNK4, PSTK, TMPRSS7, KRT3, B9D2, RAPSN, PGAM1P5, FBXO10, ARID3C, NLRP9, SLC4A1, PABPC5, RPL23A, GIPR, TLR4, FLJ11292, NDUFS5P7, SRSF12, SERPINE1, CDKL3,
CCDC120, GLUD2, IGFL3, OR2W3, PRSS53, PAX4, RDH14, PLPP7, HCRT, INPP5D, CACNA1F, CSNK1A1L, BORCS8-MEF2B, GPX5, DIAPH3, FZD9, GPR31, OR11H4, FAM219A, CYP26C1, DNAH2, TMPRSS2, HLA-DQB2, PKP2, VSX1,
TMEM254, XKRX, ADA2, S100A16, CLEC4A, MMP7, SELENOM, OR7A10, NIPSNAP2, TNFRSF8, OR11A1, OR2H1, TPT1P4, KLF5, DNAH7, CIMIP2A, VCY, PSG7, NIFK, WDR38, LHX8, CPLANE2, IFNL2, ACTG1P4, ALX1,
MCRIP2, MCCD1, NPY, CPE, CSH1, SPHK1, CLDN14, CRNN, ZNF814, CRCT1, ALOX5AP, FFAR2, MATN1, PRB3, ATXN7L2, GLI2, TOR3A, SERHL2, SLC11A1, APEX2, ZNF597, S1PR1, BUD13, DBX1, BHLHA15,
PTPRCAP, CFAP276, C1QL4, C1QB, MYL3, ERF, EIF4EBP1, LINC01554, TPSG1, USP41P, RGS18, SIRPG, TRGV5, LAX1, LOC100128416, C11orf21, ID3, ARHGEF26, DUSP9, GSTT2, NNAT, TAAR2, TRDN, PSD4, ADAM21,
IGSF6, HBZ, NEK8, NAGS, MT1M, FCGR1BP, IGSF1, UPK2, OR6T1, RAB18, STRN4, DUSP15, TPD52L1, FRMD1, CASP8, ABCG8, LYPD3, MRPL11, S100A5, KRTAP10-2, LY9, TAS2R39, RHBDD3, ADRA1A, GABRQ,
PCDHGA7, PRR21, MMRN2, PDYN, GPR88, CD7, GAPDHS, OR5B21, SIGMAR1, PADI4, KLK9, OLMALINC, SF3A2, OR7E5P, LRCH4, NUDT11, ZNF554, ARHGAP36, TFF1, C19orf38, PERM1, CELA2A, LONRF2, SMARCA2, KRTAP10-9,
RPL37, TMEM278, KLHL25, OR52W1, PHLDB3, SCRT2, HRCT1, LOC100294391, CT47A11, C1DP3, PPM1M, TAF10, KRT78, AMZ2P1, ZCCHC12, ACBD4, CEACAM20, DARS2, HNRNPC, CASZ1, LST1, SMARCD3, YDJC, OPN4, CCR9,
PRSS47P, WNT5A, RPL17P50, LOC389033, PDE1B, TTYH1, PRRG2, NEUROG3, OR6M1, GGT1, SPATA2L, GPR137B, H1-6, NR0B1, PYY2, LHFPL5, PGR, CXCR5, CDK3, FUOM, P2RY13, EDARADD, SLC17A4, LINC01548, TRO,
TBCA, CCDC187, TIMM50, CD36, RPL24, FERD3L, EVX1, ITGB4, SLC25A47, MIR646HG, CIMIP7, DRC1, LOC554207, LMX1A, DNAAF8, SEMA3A, NRP2, SNRPEP4, DUOXA1, PLAAT2, SUMO3, OXLD1, SMAGP, NEBL-AS1, NPAS3,
LINC00671, GCSH, ADAMTS7, DENND10, AZU1, SLC29A4, ACOT9, PPT1, ZFP41, FUT7, CH25H, LINC00260, SLC15A2, KRTAP10-5, LOC100132062, TMPRSS5, BMS1P4, CPNE7, BBOX1, SLC36A2, LOC728739, HMGN2P15, TMEM91, AQP10, OR10G2,
DCHS1, ZNF107, CTRC, MGST1, SETSIP, CTSE, ATAD3C, GYPC, FAM167A-AS1, CHAC1, PLA2G15, TMEM198, KPLCE, PEX3, ZNF733P, RAMP2, NRTN, COA4, GDF7, CDH3, XIAP, TP73, PLSCR3, ZNF572, AMELY,
CCDC177, TMEM272, CCDC71L, TMEM79, OTOF, RETN, ATP4B, APCS, LAIR1, SPNS3, GZMM, SLA, ACTBL2, GMIP, NANOS1, RNASE13, GPR119, ZNF614, KRTAP8-1, PAX9, MIR9-1HG, SPMIP8, MEF2D, CCN5, RUNX3,
FOSL1, AMBN, PRR29, PPP1R16A, ZNF324B, SIGLEC17P, RYBP, MRPL57, NDST2, OR10A5, OR7G2, KRTAP5-2, TDRG1, CISH, FOLR1, UBE2S, ASTN2, C2CD4A, MT1B, IGKV1D-8, TNFAIP8, AQP5, H4C2, ARTN, SH2D3A,
LPAR2, CEBPA, SRP9, AMZ1, SYTL4, RPL36A, C21orf58, C6orf15, CAPZA2, C1orf53, TMEM41A, CMIP, GLYCTK, ARHGAP45, SPINK7, C22orf39, SLC18B1, NAP1L3, LY6G6C, LINC00626, PSENEN, TMEM74B, APOM, MUSK, HNF1A,
CFAP206, ZDHHC8, NPW, LOC393078, EPCAM, FST, HCAR3, C1QTNF9B, ANKRD33, TSPYL2, LINC01002, CES1, ZNF275, KRTAP13-1, SHISA4, ARHGAP6, CSHL1, DYNC2I2, OR8B12, OR13C8, TEX56P, ADAM17, SCGB3A2, PLCD1, GDPD2,
TREM2, DDX54, SNX31, DBF4B, AMH, IRX1, RPL23AP7, PPY, GHRHR, ZNF414, PON2, GBA3, B3GALNT1, SHISAL2A, CIMAP3, LOC100130264, RIPPLY1, SFN, RARA, LOC400590, BMPR1B, SIGIRR, CACNG4, LRRC10B, WFDC3,
NR2E1, SSU72P1, WDR37, TTC23, HLA-G, GPR78, CIMAP1C, PIGF, DDX6, MRGPRE, OR6Q1, C3, CUBN, RPL13AP17, NEU2, C16orf82, LOC442293, MOXD1, SP7, ZNF579, SLC36A3, LOC79999, MDFI, SLC17A9, NDUFB4,
CILP2, HYKK, SLC17A3, ZNF117, FCHO1, CYP1A2, ZNF324, PLSCR5, LOC100287852, EXOC3L1, LAMA1, SLC37A2, CIB1, MRM1, STX11, NR5A2, MRPS16, KRTAP4-4, SPDYC, P2RY8, DIRC1, CCDC14, ZNF530, LRRC10, TSPAN11,
S100Z, LPIN3, PNPLA1, UGT2A1, ICAM3, SCGB2A2, OR5A1, GABRE, TTLL2, ITGA7, BEX3, SEL1L, AQP8, RD3, LOC100129291, JUNB, HLA-DRB1, EZR, TRABD, CSF2RB, FAM229B, H3C6, CFAP90, GJA10, ALDH7A1,
CTF1, ZC3HAV1L, TACR2, CHMP4C, PPCS, GPR34, NDN, PMPCB, CYP11B1, CANX, SPMIP9, SLC16A8, PRICKLE4, PLAAT4, PABPC1L2A, PPP1R42, SLC25A35, UBQLN2, SPATA25, FCGR3A, RPS2P32, ZAR1L, KIF18B, CCL25, VSIR,
MAPT-AS1, RXYLT1, CAGE1, VAX2, TMC4, FERMT2, SACK1E, LRRC26, RNF181, LCE1D, MIR205HG, CARHSP1, CIMIP2C, PRMT2IP, OTUD1, DBI, PRSS50, LY6H, KLHDC7A, RNASE4, FAT4, HACD4, TRIM23, APOE, ZNF43,
MMP19, MAGED4B, STOM, STON2, AEBP1, SPSB4, NTSR2, DICER1-AS1, N4BP2, GRPR, LOC100132249, PEG10, PHOSPHO1, OPN1SW, SOX9-AS1, DNAH3, LINC00324, SOX21, IPPK, NHERF1, PROX2, DKKL1, AGTRAP, DMRTA1, NDUFAF8,
HTR2C, NPBWR1, CLDN16, AMBP, SPART-AS1, SOX6, ARHGAP42, GLRA2, OSCP1, KLF14, SSPN, CX3CR1, RPL29, GUCA2A, CD24, HAX1, AHNAK, MALSU1, UFM1, PITX3, FLJ40288, KRTAP5-11, OR51G2, SLC7A3, ZNRF4,
NEXMIF, WDTC1, ACSM5, MAGEA6, LKAAEAR1, FAM178B, RFPL4A, IFNA4, TMT1A, CFAP36, GDI2, PRODH, AGBL2, CIRBP-AS1, ASIC2, FSCB, TRMT5, E2F2, LOC388692, CXCR1, GCM1, ACP4, VOPP1, BCORL1, GAL3ST2,
GALR3, DDAH2, GJA1, PTRH1, MAP7D3, TMEM94, SPMIP3, ERN2, CDC20, PLCXD2, CD3D, NOPCHAP1, ADAM33, PRB4, ROBO3, SREBF1, LRIT1, MTARC2, CYP24A1, APBB1IP, SERHL, ZNF730, FAM47C, CATIP, TSPAN16,
GJD3, CCDC61, FGD2, ALDH3B2, C1orf210, RHCE, TLE6, C1QA, ACTL9, NME3, TRUB1, GABRG1, ATP2C2, OLIG3, MLLT1, HTATSF1, MC3R, LOC728673, YME1L1, ANOS1, SLC25A2, CYBB, STOX1, EMC7, DHRS2,
H4C4, SPON1, ZNF665, ANXA7, PON3, C4A, C2, GALP, LOC401480, NPM3, VWCE, OR2T1, CCL2, LAPTM5, POLR1F, POLR2J4, IFITM4P, TTC16, LYRM9, MYADM, PLIN1, PNPLA8, PEAR1, HMHB1, KRTAP19-4,
LOC441528, CHST5, MOSMO, SSB, CRYGD, APOA1, ALDH1L1, RFNG, AIF1, ADI1, GLTPD2, LCE4A, LOC100289143, NXF5, LOC150519, CHCHD2P6, VWA5B2, HTR1D, SLC1A4, HS6ST2, NBDY, TMEM106B, TMEM277P, LCK, TRIM71,
ATP6V1E2, LOC402644, FOXI3, BCL2L12, MUC6, UQCRHP2, PEX11A, LINC01278, SLC22A13, VESTAR, NLRP1, NSUN7, TAF7L, MFRP, OR51S1, CD300LD-AS1, SLC26A11, SASH3, LRIT2, LINC00602, FYB1, CCR10, ZFP37, BAIAP3, ENDOG,
ACVR2A, B9D1, ZNF213, H1-9P, NKX2-6, H4C16, MPIG6B, TAAR5, USP17L25, TMEM102, CSPG5, TMEM158, SH3BP1, ALDOA, CPED1, RIPK2, SLC2A5, SOX1, AP1S2, IFIT1, APCDD1L, NTS, RGS1, LMO7DN, HLA-DQA2,
TMEM147, SEMG1, SIM1, ASF1B, TMEM263, DSCR10, CNR2, TRIM29, EIF1AY, SSR4, ALKAL2, CFL1P1, TMEM176A, FIBCD1, ZDHHC8BP, GGTA1P, MYB, LINC00315, MRGPRX4, CYTL1, TDRD12, LILRA6, SEMA4A, FKBP6, CDK5R2,
PPY2P, MAPKAPK3, PLPPR3, THBD, RPS18, CPA5, HTR6, KRT15

Low expression (53):
FAM120B KDM6B PPCDC LTB KLHL28 ZNF165 RIN3 ZNFX1 RTN4IP1 TEKTL1 SIK2 GMEB1 TNNI2 ZNF391 AFAP1L1 VIL1 GCOM1 ZNF556 TTLL5 SNHG28 NOM1 BFAR TMLHE PABPC4 ZNF672
MDC1 MTPAP NOP14 GBP6 IL31 PSMC3IP EOGT ZNF124 CCDC183 SERTAD4 POLR2C CCDC93 HORMAD1 ZNF669 ARL5B ZNF101 KTN1-AS1 NR2E3 APOA5 TNNC1 ZCCHC3 TMEM245 SEMA3G BOD1L2 ACSL5
INPP5B ZNF747 MTHFR
